# Ectopic pregnancy

Organism: Homo sapiens
Source: Enrichr library Rare Diseases AutoRIF ARCHS4 Predictions
Set type: genes associated with a disease
Resource: https://amp.pharm.mssm.edu/geneshot/

Genes (200):
ABCC1, ABCD1, ACIN1, ACSL1, ADORA2A, ALDH4A1, AMPD3, ANAPC2, AP5B1, AP5Z1, APH1A, APOBR, AQP9, ARAP1, ARHGEF10L, ARHGEF11, ARHGEF2, ARRB2, ASGR2, ATXN7L3, B4GALT5, BCL3, C1QA, C1QC, C2,
C5AR1, CCR1, CCR5, CCRL2, CD163, CD4, CD68, CEBPB, CFB, CHMP4B, CHST15, CLCN7, CMTR1, CREG1, CTDSP1, CTSD, CTSZ, CXCL16, DCAF15, DHX58, DNM2, DOT1L, EFHD2, EHBP1L1, EHD1,
ELF4, ELL, EMILIN2, EPOP, ERF, FBRS, FCGRT, FLVCR2, FOSL2, FURIN, GAA, GAK, GNAI2, GNB2, GPR84, GRAMD1A, GRINA, GRN, HCK, HELZ2, HLA-A, ICAM1, IER3, IFNGR2, IGF2R,
IL10RA, IL13RA1, IL1RN, IL27, ISY1-RAB43, ITGAX, KCNQ1, KHNYN, LAMP1, LASP1, LGALS9, LILRB2, LILRB3, LILRB4, LITAF, LRP10, MAN2B1, MAP2K3, MAP3K11, MAPKAPK2, METRNL, MGAT1, MMP19, MOGS, MVP,
MYO9B, N4BP1, NADK, NAGLU, NCF2, NECTIN2, NFKB1, NFKB2, NINJ1, NOP9, NPL, NUCB1, OGFR, OSCAR, PACSIN2, PARP10, PBX2, PFKFB3, PGAP6, PHRF1, PIK3R5, PILRA, PIM3, PLAUR, PLEKHM2,
PLEKHO2, PLXNB2, PNPLA6, POR, PPP1R18, PRKCD, PSAP, PTPN1, RAB20, RAB35, RAB5C, RAPGEF1, RELB, RIPK1, RNF19B, RRBP1, RXRA, SBNO2, SDF4, SECTM1, SEPTIN9, SH3BP1, SIGLEC1, SIGLEC9, SIRPA,
SLC15A3, SLC16A3, SLC39A7, SLC43A2, SLC6A6, SOCS3, SPHK1, SPI1, SPSB1, SQOR, SRC, STAB1, STAT6, STK40, STX11, STXBP2, SUPT6H, TAOK2, TBC1D2B, TCIRG1, TFE3, TGFB1, TGOLN2, TICAM1, TJP2,
TLN1, TLR2, TMBIM1, TMEM127, TMEM259, TMEM63B, TNFAIP2, TNFRSF14, TNFRSF1A, TNFRSF1B, TNIP1, TOM1, TRAF1, TRIM25, TRIP10, TTYH3, TYMP, UNC93B1, UPF1, VASP, WDR1, WDR81, ZC3H12A, ZDHHC5, ZNF710
